Organism: Saccharomyces cerevisiae S288C
Source: Alliance of Genome Resources disease annotations
Evidence codes: IEA electronic annotation

Associated genes (2):
- PEX5 (Pex5p): implicated via orthology, IEA based on PEX5 (Hsa)
- PEX9 (Pex9p): implicated via orthology, IEA based on PEX5 (Hsa)

Disease: rhizomelic chondrodysplasia punctata type 5
A rhizomelic chondrodysplasia punctata that has material basis in autosomal recessive inheritance of homozygous or compound heterozygous mutation in the PEX5 gene on chromosome 12p13.31.
Identifier: DOID:0110854
Synonyms: RCDP5
Parent terms: is a rhizomelic chondrodysplasia punctata
